# Pigmentary retinopathy

Organism: Homo sapiens
Source: Enrichr library Rare Diseases AutoRIF Gene Lists
Set type: genes associated with a disease
Resource: https://amp.pharm.mssm.edu/geneshot/

Genes (102):
SNRNP200, NXNL1, MTOR, CNGB1, PKD2, PANK2, BEST1, ABCA4, PCARE, USH2A, BBS2, BBS4, FGF2, BBS12, BBS1, GFAP, PRKN, PDE6B, RHO, RPGRIP1, LRAT, TULP1, RPE, IMPDH1, EYS,
PRPH2, NRL, NPHP1, PRPF3, BOK, PRPH, BBS5, BAX, GDNF, MKKS, CRX, POLE, CASP8, CDH23, BDNF, GUCY2D, RCVRN, TG, AIPL1, RLBP1, COIL, PROM1, CRB1, SHH, RP9,
FSCN2, PRPF31, GRK1, CERKL, TNF, CASP3, FAM161A, BBS9, KCNV2, RPGR, RP1, CA2, USH1C, MYO7A, RPE65, PRPF8, NGF, REN, DMD, USH1G, CLRN1, RCC1, RPGRIP1L, ROM1, PKHD1,
PRCD, MT-ATP6, CIC, GUCA1A, MFRP, ABO, NPHP4, GAL, CHM, CNTF, ALMS1, RP2, ARL6, ARL3, KIT, BBS7, BBS10, PDE6A, RDH12, MERTK, CRB2, CEP290, OTC, CNGA1, ERG,
PCDH15, NR2E3
